GOCC_GEL_PHASE_OF_INTERSTITIAL_MATRIX
Mus musculus, MSigDB 2026.2.Mm, GO cellular component

gel phase of interstitial matrix

Exact source: GO:0140150

Members (31):
Acan, Aspn, Bcan, Bgn, Chad, Chadl, Dcn, Ecm2, Epyc, Fmod, Hapln1, Hapln2, Hapln3, Hapln4, Impg1, Impg2, Kera, Lum, Ncan, Nyx, Ogn, Omd, Optc, Podn, Podnl1,
Prelp, Spock1, Spock2, Spock3, Tsku, Vcan
